# nuclear replication fork

Organism: Homo sapiens
Source: miEAA, miRPathDB GO Cellular component mature

microRNAs (3):
hsa-miR-5692a, hsa-miR-107, hsa-miR-615-3p
